microRNA set: telencephalon cell migration (GO:0022029)
Species: Homo sapiens
Database: miEAA, GO Annotations indirect mature

microRNAs (7):
- hsa-miR-4446-5p
- hsa-miR-1248
- hsa-miR-95-5p
- hsa-miR-1237-3p
- hsa-miR-3163
- hsa-miR-6868-3p
- hsa-miR-3121-3p
